# Hrd1p ubiquitin ligase complex (GO:0000836)

Organism: Homo sapiens
Source: miEAA, GO Annotations indirect mature

microRNAs (52):
- hsa-miR-4668-5p
- hsa-miR-30e-5p
- hsa-miR-1292-5p
- hsa-miR-6840-3p
- hsa-miR-17-5p
- hsa-miR-130b-5p
- hsa-miR-548h-3p
- hsa-miR-501-5p
- hsa-miR-548ac
- hsa-miR-500b-5p
- hsa-miR-524-5p
- hsa-miR-3679-3p
- hsa-miR-6819-3p
- hsa-miR-376c-3p
- hsa-miR-520d-5p
- hsa-miR-2355-5p
- hsa-miR-548d-3p
- hsa-miR-548z
- hsa-miR-4471
- hsa-miR-30a-5p
- hsa-miR-8059
- hsa-miR-2682-3p
- hsa-miR-30b-5p
- hsa-miR-615-3p
- hsa-miR-3124-3p
- hsa-miR-30c-5p
- hsa-miR-6877-3p
- hsa-miR-99b-5p
- hsa-miR-196a-5p
- hsa-miR-590-3p
- hsa-let-7a-5p
- hsa-miR-19a-3p
- hsa-miR-362-5p
- hsa-miR-19b-3p
- hsa-miR-4436b-5p
- hsa-miR-30d-5p
- hsa-miR-155-5p
- hsa-miR-4775
- hsa-miR-6781-3p
- hsa-miR-335-5p
- hsa-miR-4524a-3p
- hsa-miR-3692-3p
- hsa-miR-6509-3p
- hsa-miR-1305
- hsa-miR-548as-3p
- hsa-miR-7844-5p
- hsa-miR-6849-3p
- hsa-miR-548bb-3p
- hsa-miR-3672
- hsa-miR-125b-5p
- hsa-miR-6864-3p
- hsa-miR-4424
